spinocerebellar ataxia 31
Caenorhabditis elegans, Alliance of Genome Resources disease annotations

An autosomal dominant cerebellar ataxia that is characterized by late-onset ataxia, dysarthria and horizontal nystagmus, has material basis in repeat expansion mutation in the BEAN1 gene.

Identifier: DOID:0050980
Synonyms: SCA31; spinocerebellar ataxia, 16q22-linked; spinocerebellar ataxia type 31
Parent terms: is a autosomal dominant cerebellar ataxia
Evidence codes: IEA electronic annotation

Associated genes (1):
- tdp-1 (Tar DNA-binding protein homolog 1): implicated via orthology, IEA based on TARDBP (Hsa), TBPH (Dme)
